# negative regulation of cell proliferation in midbrain

Organism: Canis lupus familiaris
Source: Gene Ontology annotations
Aspect: biological process
Evidence codes: IEA electronic annotation

Any process that stops, prevents or reduces the frequency, rate or extent of cell proliferation in midbrain.

Genes annotated directly (1):
- WNT5A (Wnt family member 5A): involved in, IEA

Identifier: GO:1904934
Synonyms: down regulation of cell proliferation in mesencephalon; down regulation of cell proliferation in midbrain; down-regulation of cell proliferation in mesencephalon; down-regulation of cell proliferation in midbrain; downregulation of cell proliferation in mesencephalon; downregulation of cell proliferation in midbrain
Parent terms: is a regulation of cell proliferation in midbrain; is a negative regulation of neural precursor cell proliferation
Regulates: negatively regulates cell proliferation in midbrain
